# diagonal domain

Organism: Mus musculus
Source: Enrichr library Allen Brain Atlas
Set type: genes expressed above or below the brain average in a brain structure
Resource: http://www.brain-map.org/

Up-regulated or higher (301):
Gnai3, Wnt3a, Rbm6, Inpp1, Slc15a2, Il4, Slpi, Plec, Slc17a8, S100g, Tmem65, Kif18a, Avp, Tap2, Ppp1r2, Kcnj2, Dcaf17, Gtf3a, Arx, Ntrk1, Gnmt, Atg4a, Ung, Rgs20, Sertad4,
Hexb, Cdk20, Fabp4, Twsg1, Haus4, Bcr, Mcm4, Npc2, Sdk1, Adora2a, Riok2, Qpct, Drd3, ZNF444, Cldnd2, Drd5, Inf2, Ccnj, C6ORF211, Mrps16, Cbx5, Edn1, Wfs1, Iapp, Cul2,
Mybph, Samd5, Htr1b, Myl6b, Rubcnl, Otos, Ifit1bl2, Dcbld1, Mrgprx2, Slc16a8, Nr1i3, Sftpd, Itgal, Gpr88, Cmtm7, Dennd10, Otop3, Alk, Cpa3, Exoc6, Hfm1, Syt6, Lmo1, Pnmt, Rasd2,
Insyn2a, Tecta, Slc18a3, Amacr, Fgd6, Polr1g, Ffar3, Slc32a1, Pgm5, Slc10a4, Cyth2, Ddah1, Tcf21, Tnni1, Slc23a1, F2rl1, Mgat1, Pbld1, Sh3yl1, Gad1, B3galnt1, Ric8b, Mettl22, Enox2, Gpx1,
Hhipl1, Lhx6, Evx2, Cldn8, Pheta2, Dlx6, Cwc15, Tacr3, Rnaseh2c, Cox15, Il36g, Epx, Tac2, Ninl, Gad2, Sstr1, Nudcd2, Tacr1, Frmd8, Isl1, Syce1, Psapl1, Rmi1, Bik, Tmem239,
Eaf2, Mfng, Dock10, Idh1, SLC22A24, Slc17a2, Ptpn13, Boll, Bcl11b, Wdr5, Ccrl2, Rgs2, Pglyrp1, Lck, Cuzd1, Ufsp1, Or5ar1, Cdc42ep2, Drd1, C6ORF165, Ccnb1, Kcnq5, Prr12, Slc10a1, Gprin3,
Scn5a, Drd2, Ecel1, Dhrs13, Lamb3, C10ORF10, Mthfd2l, Cdo1, Eya2, Csrp1, Eno4, Crabp1, Ebf4, Rhoh, Gtf3c5, Rgs9, Gbx1, Il1rl2, Magt1, Gabrg1, Smc5, Cpne5, Pde10a, Slc3a1, Fstl5,
Dhx30, Prrt4, Hydin, Rpap2, Wdpcp, Sema3c, Aifm1, Tmem213, Nr2f2, Tcerg1, Spata9, Tcp11x2, Nupr1, Postn, Il17a, Bmper, Papolb, Aldh1l2, Spsb2, Magi3, Gpc5, Pdyn, Col11a2, Plekhb1, Gpx7,
Slc1a7, Sdhc, Tmem164, Alppl2, Drc11, Lrrc55, Megf10, Clca2, Cdh4, Or10v1, Polr1f, Ergic2, Ppwd1, Slc28a3, Slc39a2, Lenep, Ankmy1, Hspb8, Pdia2, Aif1l, C6ORF201, Nanos1, Trim50, Galr1, Pbx3,
Poli, Lancl3, Cd5, Dnai1, Sowaha, Pcdhb3, Chad, Fabp1, Tbc1d16, Apobec4, Ern1, Rem2, Ngfr, Acer3, Tsga10ip, Isoc1, FLJ22184, C11ORF94, Ap4m1, Gpr83, Tdrd3, Pafah2, Ube2l6, Serpina9, Zfp667,
Olig1, Sap30bp, Eppin, Mmp12, Mme, Kprp, Mpzl1, Pabpc4, Oxt, Elfn1, Lzic, Aspn, Trim26, C4ORF26, Otud7b, Megf11, Otof, Ncaph, Scp2, Gsta3, Gpr6, Ezr, Araf, Htr7, Prss46, Sytl5,
Klhl10, Rhebl1, Nphp1, Cgn, Ocm, Birc7, Adcy5, Atp8b3, Klhl5, Cd200r1, ZNF189, C19ORF38, Slc25a13, Bbs10, Syde2, Arf6, Crisp2, Or6a2, Slc25a32, Igfals, Zdhhc4, Gnal, Mn1, Cd44, Zfp641

Down-regulated or lower (300):
Grp, Aard, Adamts12, Adamts17, Adamts2, Adamtsl2, Adrm1, Ahctf1, Aifm3, Alg1, Anxa11, Dao, Arhgap17, Arid5a, Asb5, Atm, Atp4a, Barx2, Bbs1, Bcl10, Bin3, Bmal1, Bsdc1, Bysl, C10ORF88,
C17ORF53, C2ORF72, C4ORF33, C4ORF50, Camta2, Casp8ap2, Casp9, Ccdc28b, Ccdc97, Cd34, Cdc26, Cebpg, Cept1, Chaf1b, Chm, Chmp2b, Cimap1d, Cimip2b, Cldn9, Clec11a, Clec1a, Clint1, Clybl, Cnga4, Cngb3,
Cog5, Col27a1, Col5a3, Crkl, Cspp1, Cubn, Cxcl3, Cyp7a1, Dand5, Dgke, Dmxl1, Dnase1l1, Dok4, Dpm2, Drc10, Dus4l, Dydc2, E2f4, Ehd2, Ehmt1, Ehmt2, Eif3k, Emx1, Entr1, Ep300,
Ephb3, Erg, Etfb, Ets1, Etv3, Exoc5, Exosc4, Eya4, Fam53c, Fam81b, Farsa, Fcho2, Fgf13, Fgf23, Foxa1, Foxk2, Fpgt, Fsip2, Fut4, Fzd2, Galc, Gask1a, Gfral, Gpr179, Gpr180,
Greb1l, Grm2, Gtf3c2, Hacd1, Hao2, Hdac7, Hecw1, Hes1, Hexim2, Hipk3, Hkdc1, Hnf4a, Ift54, Igf2r, Igfbp5, Il11ra1, Il1r2, Incenp, Ints11, Intu, Iqcj, Jak3, Jam2, Jrkl, Kat5,
Kat8, Kcnh7, Kcnj3, Kcnj6, Kcnmb1, Kcnq2, Kdm6a, Klhl14, Klhl34, Klrb1, Lamtor3, Laptm4a, Lig3, Lman1l, Ltc4s, Lztfl1, Mafk, Map2k2, Mapk13, Marchf4, Mars2, Mavs, Mbd2, Mc3r, Mccc1,
Med24, Mfsd12, Mier3, Mitd1, Mlx, Mmaa, Mtfp1, Mthfsd, Myb, Myof, Nap1l3, Ncor1, Necab3, Nkg7, Nme5, Nol4, Nr1d1, Nrn1, Nsd3, Nt5dc3, Ntrk3, Nup153, Nup210, Nvl, Ociad1,
Or52d1, Orai2, Pacsin3, Pak1ip1, Pak4, Pars2, Pcgf3, Pcsk2, Pde3b, Pgc, Phf20, Pias3, Pid1, Pigp, Pigv, Pkd2l1, Plg, Plk5, Polr2a, Prodh2, Psmc2, Psmc3, Psme3, Psme3ip1, Ptcra,
Pus7l, Pycr1, Rab20, Rabgap1, Ralb, Ramp2, Rbm38, Rbpj, Rcor2, Recql5, Rhbdf1, Rhoj, Rims4, Rnf144a, Rnf222, Rnf41, Ros1, Rps10, Rtf1, Sarm1, Scarb1, Sdcbp, Sec11a, Sec24b, Selenon,
Sema7a, Septin2, Serac1, Sgo2a, Sh2d1b1, Sh3pxd2a, Siglece, Slc16a5, Slc16a9, Slc22a4, Slc38a12, Slc39a9, Slc5a1, Slc67a1, Slc7a13, Snn, Snrnp35, Snrpd3, Snx17, Acat2, Sowahb, Spef1, Spen, Sprr1a, Ssbp3,
Stk38l, Suds3, Suox, Susd2, Susd3, Taf1d, Tapt1, Tbc1d8b, Tcea3, Tead1, Tesk1, Tmem150c, Tmem214, Tmem39a, Tmem74, TNFRSF10A, Tnks2, Trmu, Tubd1, Tymp, Tyw2, Uap1l1, Ube3c, Ubr1, Ubxn11,
Uchl5, Upf2, Usp15, Usp53, Utp3, Vamp3, Vax2, Veph1, Vit, Vps13a, Washc4, Wwox, Xcl1, Xrra1, Yars2, Zbtb4, Zdhhc16, Zfp142, Zfp407, Zfp652, Zfp711, Zfp846, Zkscan6, Zmat3, ZNF395
